Organism: Sus scrofa
Source: Gene Ontology annotations
Aspect: biological process
Evidence codes: IBA biological aspect of ancestor; IEA electronic annotation

Genes annotated directly (6):
- A0A287B846: involved in, IBA
- ATAD5 (ATPase family AAA domain containing 5): involved in, IEA
- DBF4 (DBF4-CDC7 kinase regulatory subunit): involved in, IBA
- DBF4B (DBF4 zinc finger B): involved in, IBA
- SIX3 (SIX homeobox 3): involved in, IEA
- XPC (XPC complex subunit, DNA damage recognition and repair factor): involved in, IEA

Further genes annotated to more specific terms (246):
DTL, MARK3, CDC25A, E2F1, CDKN2C, PDIK1L, MBLAC1, CDK4, WDR76, INTS7, PRP4K, BABAM2, WEE1, RPS27L, HUS1, MTBP, CDT1, GPNMB, RINT1, HINFP, CLOCK, CENPF, ANAPC7, NSMCE2, LOC100520426,
TIMELESS, INTS3, GNB1L, H2AX, ETAA1, CCAR2, EME2, ATRIP, CCND1, PSME2, CDC25B, TAOK3, DACT1, USP44, BRCC3, AMBRA1, CCND3, RB1, RRM1, BLM, STXBP4, FGF10, DYRK3, HORMAD2, NAE1,
EIF4G1, XRCC3, MAD2L1BP, TEX14, CLSPN, TSNAX, FOXN3, HEXIM2, CDKN2D, KIF14, BRD7, STK35, ZFYVE19, RPTOR, GPR132, CUL3, TCIM, SASS6, TIPRL, PSME3, BABAM1, CDK7, STOX1, CRY1, EIF2AK4,
NEK10, RAD21, TTI1, BIRC5, ANAPC4, RFWD3, ANAPC11, GTPBP4, ATF5, APC, RGCC, CDKN1C, ZWINT, CENPE, TP53BP1, DNA2, DCUN1D3, AURKB, BUB1B, UBD, UFL1, NPM1, NEK11, CDKN1B, MDC1,
BRCA1, TFAP4, MBTPS1, CCNH, PLK5, STIL, ZNF16, MAP3K20, NEK6, CDC7, DYNC1LI1, CDK2AP2, CDC14B, CCNE2, CCNQ, UIMC1, IER3, FEM1B, CDK5RAP2, DTX3L, ZNF207, ZNF830, ZWILCH, MUS81, RBL2,
CDKN2A, ANAPC5, TRIM39, TM4SF5, NABP2, RAB11A, CDK1, PPP1R10, SACK1D, IK, RBL1, BRSK1, MYO16, MAD1L1, APPL2, BUB1, LOC110259300, LSM11, BUB3, RAD51C, SPDL1, STK38, CDC16, FZR1, RAD9B,
NABP1, PSME1, SDE2, ADAMTS1, INHBA, APBB2, CDKN1A, PAGR1, PPP2CA, NEK1, MAPK15, CDK10, RAD17, LOC110255302, E2F7, DOT1L, SUSD2, PARP9, TICRR, PABIR1, GEN1, VPS4B, CDC73, EME1, PTPN6,
UBE2C, GPR15LG, DDX3X, KMT2E, ATP2B4, AVEN, CCL2, NDC80, DONSON, PLK3, INO80, CCND2, LOC100739557, LOC100625764, TAOK2, CDC23, TTK, MN1, ZW10, FBXO31, ABRAXAS1, CHEK1, HORMAD1, CCNE1, RAD1,
TIPIN, PLK1, TMSB4X, CHFR, USP50, LSM10, PKMYT1, LOC100626661, NOP53, VPS4A, RHNO1, FBXO5, CPAP, ATR, TRIP13, NBN, KANK2, CDC25C, LOC110255326, WAC, TAOK1, CDC6, ADAM17, ANAPC15, ATM,
FANCD2, KLHL22, RAD9A, PAXIP1, AIF1, MAD2L1, PRPF19, MRE11, PRKDC, MRNIP, PRODH2, CHEK2, SKA3, TFDP1, MIIP, TOPBP1, HECW2, ATF2, MOS, SKA1, HASPIN

GO term: regulation of cell cycle phase transition
Any process that modulates the frequency, rate or extent of cell cycle phase transition.
Identifier: GO:1901987
Synonyms: cell cycle control; regulation of cell cycle transition
Parent terms: is a regulation of cell cycle process
Regulates: regulates cell cycle phase transition
Child terms with annotated genes: regulation of cell cycle checkpoint (29); negative regulation of cell cycle phase transition (142); positive regulation of cell cycle phase transition (61); regulation of mitotic cell cycle phase transition (181); regulation of meiotic cell cycle phase transition (8); regulation of metaphase/anaphase transition of cell cycle (56); regulation of cell cycle G2/M phase transition (79); regulation of cell cycle G1/S phase transition (75)
